Set: gfi1b
Species: Danio rerio
Database: FishEnrichr library GO Biological Process 2018
Set type: genes annotated to a Gene Ontology biological process

Genes (48):
spi1b rgs18 brd4 brf1b ncoa4 jak3 jak2a etsrp rps19 thpo epb41b tal1 tmem88a csf3r ncor2 sf3b1 alas2 irf8 flt3 pdcd2 stat5a pak4 smoc2 tle3b wnt5b
gata5 rps3 gata4 brf1a abcc5 ddx18 rpl11 tet2 runx1 jak2b rpl35 gata6 bty jmjd1cb nfil3 rpl27 csf3b cebp1 wasla cebpa waslb zfpm1 csf3a
